Organism: Aspergillus nidulans FGSC A4
Source: Gene Ontology annotations
Aspect: cellular component
Evidence codes: IBA biological aspect of ancestor; IDA direct assay; IEA electronic annotation

Genes annotated directly (6):
- ANIA_02511 (spindle checkpoint protein MAD2): located in, IDA PMID:19225157
- ANIA_00696 (coiled-coil domain-containing protein MAD1): located in, IDA PMID:21642954
- sumO (SUMO family protein SMT3): located in, IDA PMID:18262811
- ANIA_02439 (protein sldB): is active in, IBA | located in, IDA PMID:25417844
- ANIA_00946 (mRNA-binding ribosome synthesis protein NOC2): is active in, IBA | located in, IEA
- ANIA_00814 (protein cdc20): located in, IDA PMID:25417844

Genes annotated directly: is active in, IBA (16):
- ANIA_00461 (nucleolar and coiled-body phosphoprotein 1 family protein)
- ANIA_01432 (putative G-patch domain protein)
- ANIA_02304 (putative UV excision repair protein (RadW))
- ANIA_03578 (CCCH zinc finger and SMR domain protein)
- ANIA_04497 (MIZ zinc finger domain protein)
- ANIA_04958 (uncharacterized protein)
- ANIA_04980 (AGC family serine/threonine-protein kinase)
- ANIA_07440 (SHNi-TPR domain-containing protein)
- ANIA_07544 (putative arsenite resistance protein Ars2)
- ANIA_07750 (uncharacterized protein)
- ANIA_08067 (uncharacterized protein)
- ANIA_08663 (putative C2H2 finger domain protein)
- ANIA_10537 (putative YT521-B-like splicing factor)
- ANIA_10822 (uncharacterized protein)
- ANIA_11038 (uncharacterized protein)
- ANIA_11224 (ribonuclease III)

Genes annotated directly: located in, IEA (16):
- ANIA_10943 (ribosome biogenesis protein NOP53)
- ANIA_06310 (AAA family ATPase midasin)
- ANIA_00192 (DNA-directed RNA polymerase core subunit RPB8)
- ANIA_01453 (protein depA)
- fen1 (multifunctional nuclease RAD27)
- ytm1
- ANIA_03178 (protein sds3)
- nop7 (mRNA-binding ribosome synthesis protein NOP7)
- pxr1 (telomerase inhibitor/ribosome biogenesis protein PXR1)
- spb4 (putative ATP-dependent RNA helicase spb4)
- erb1 (ribosome biogenesis protein ERB1)
- ANIA_01666 (putative GTPase NOG2)
- ubaA (E1 ubiquitin-activating protein ubaA)
- ANIA_06902 (ribosome assembly factor MRT4)
- ANIA_06334 (GTPase BMS1)
- ANIA_00816 (transcription initiation factor IIA large subunit)

Genes annotated directly: is active in, IEA (7):
- cdcA (phosphoprotein phosphatase CDC14)
- ANIA_00874 (polynucleotide adenylyltransferase PAP1)
- ANIA_01340 (polyadenylate-binding protein)
- ANIA_07106 (ESCRT-II subunit protein SNF8)
- pkaA
- ANIA_10635 (chromatin-binding protein CTF4)
- ANIA_00083 (TATA-binding protein-associated factor taf30)

Further genes annotated to more specific terms (108):
- ANIA_05498 (transcription factor TFIIE subunit TFA2)
- ANIA_08232 (TATA-binding protein-associated factor TAF6)
- ANIA_09399 (protein cclA)
- ANIA_06681 (splicing factor u2af large subunit)
- spt5 (transcription elongation factor spt5)
- ANIA_05569 (TFIIH/NER complex subunit TFB1)
- ANIA_11128 (putative RNA polymerase II transcription elongation factor (Ctr9))
- ANIA_06178 (elongin A domain-containing protein)
- psf2 (DNA replication protein PSF2)
- ANIA_00065 (WD-repeat containing protein SWD2)
- ANIA_07994 (MCM DNA helicase complex subunit MCM5)
- spt4 (transcription elongation factor SPT4)
- ANIA_04570 (protein rtfA)
- ANIA_03907 (histone acetyltransferase)
- ANIA_10855 (DNA-directed DNA polymerase alpha subunit POL12)
- rpdA (histone deacetylase RPD3)
- rvb2 (RuvB family ATP-dependent DNA helicase reptin)
- ANIA_06070 (MCM DNA helicase complex subunit MCM4)
- ANIA_01369 (Paf1-complex subunit LEO1)
- ANIA_03033 (DNA primase subunit PRI1)
- ANIA_03926 (WD40 repeat domain-containing protein)
- set1 (histone methyltransferase SET1)
- ANIA_02769 (putative transcription initiation factor TFIID subunit 12)
- ANIA_00752 (DNA-directed RNA polymerase core subunit RPB5)
- ANIA_10755 (DNA-directed DNA polymerase alpha catalytic subunit POL1)
- ANIA_10497 (MCM DNA helicase complex subunit MCM3)
- hosA (histone deacetylase HOS2)
- ANIA_05910 (uncharacterized protein)
- psf1
- ANIA_00228 (MCM DNA helicase complex subunit MCM6)
- ANIA_00872 (DNA replication initiation factor CDC45)
- ANIA_07559 (transcription initiation factor TFIID subunit 7 family protein)
- ANIA_09091 (general transcription factor IIH subunit TFB6 family)
- swc4
- ANIA_00138 (TFIIH/NER complex subunit TFB4)
- pob3
- acnA
- ANIA_07015 (TFIIH/NER complex subunit TFB2)
- ANIA_06312 (CTD kinase subunit gamma)
- ANIA_08076 (MYB DNA-binding domain protein)
- ANIA_00430 (putative Sin3 complex subunit (Stb2))
- eaf3
- ANIA_06217 (F-box/WD repeat-containing protein)
- ANIA_00809 (DNA-directed RNA polymerase II core subunit RPO21)
- ANIA_01668 (TFIIH/NER complex subunit TFB3)
- ANIA_11056 (transcription initiation factor TFIID subunit 11 family protein)
- ANIA_10317 (TBP-associated factor 8 family protein)
- ANIA_04283 (TFIIH/NER complex subunit SSL1)
- ANIA_10089 (uncharacterized protein)
- ANIA_02491 (MCM DNA helicase complex subunit MCM2)
- ANIA_03693 (SIF2 family protein)
- ANIA_10640 (putative cyclin)
- yaf9 (YEATS domain-containing protein YAF9)
- ANIA_06252 (DNA-directed RNA polymerase II core subunit RPB3)
- ANIA_01645 (uncharacterized protein)
- ANIA_00808 (Set1-mediated histone H3-K4 methylation subunit Swd1)
- ANIA_09120 (DNA-directed RNA polymerase II core subunit RPB2)
- ANIA_10362 (DNA-directed RNA polymerase II subunit RPB4)
- ANIA_01546 (transcriptional regulator SIN3)
- ANIA_02850 (putative PHD transcription factor)
- spt6 (chromatin-remodeling histone chaperone SPT6)
- ANIA_05992 (mini-chromosome maintenance complex protein 7)
- ANIA_08468 (uncharacterized protein)
- ANIA_09436 (TFIIH/NER complex ATP-dependent 5'-3' DNA helicase subunit RAD3)
- ANIA_08201 (TFIIH/NER complex ATPase/helicase subunit SSL2)
- ANIA_07300 (protein cphB)
- ANIA_04771 (putative ribosomal assembly complex component Ipi3)
- ANIA_01353 (putative transcription initiation factor TFIID subunit 13)
- ANIA_04694 (protein ctiF)
- ANIA_01538 (transcription factor IIF subunit TFG2)
- toa2
- ANIA_08208 (uncharacterized protein)
- ANIA_01221 (uncharacterized protein)
- ANIA_02211 (TFIIH complex kinase subunit CCL1)
- ANIA_02747 (DNA-directed RNA polymerase core subunit RPO26)
- spt16 (chromatin-remodeling protein SPT16)
- ANIA_05802 (protein swoK)
- rvb1 (RuvB family ATP-dependent DNA helicase pontin)
- swr1 (protein swr1)
- ANIA_00989 (uncharacterized protein)
- psf3 (DNA replication protein PSF3)
- ANIA_04269 (DNA-directed RNA polymerase II core subunit RPB11)
- ANIA_08190 (protein stk47)
- ANIA_00794 (chromatin modification protein)
- ANIA_07475 (putative signal transducer)
- ANIA_05099 (protein lafA)
- ANIA_00154 (putative TFIID and and SAGA complex TAF10 subunit)
- hdaA (histone deacetylase HDA1)
- ANIA_08187 (protein prwA)
- sld2 (protein sld2)
- ANIA_11131 (transcription elongation factor 1 family protein)
- ANIA_01494 (transcription initiation factor TFIID subunit TAF2)
- ANIA_03834 (uncharacterized protein)
- sld5 (putative GINS DNA replication complex subunit Sld5)
- ccr4
- ANIA_05570 (protein phoW)
- ANIA_11406 (Rpo12/RPC10 RNA polymerase subunit family protein)
- ANIA_01375 (protein rxtB)
- kin28 (TFIIH complex serine/threonine-protein kinase subunit KIN28)
- ANIA_11183 (DNA-directed RNA polymerase core subunit RPB10)
- ANIA_00260 (DNA primase subunit PRI2)
- ANIA_00292 (putative transcription initiation factor TFIID subunit)
- ANIA_04981 (protein pchA)
- ANIA_05894 (CDC73 C-terminal domain-containing protein)
- ANIA_02095 (putative HIT finger domain protein)
- ANIA_06166 (putative transcription factor TFIIE complex alpha subunit)
- arp6 (actin-related protein arp6)
- ANIA_01521 (DNA-directed RNA polymerase II subunit RPB7)

GO term: nucleoplasm
That part of the nuclear content other than the chromosomes or the nucleolus.
Identifier: GO:0005654
Parent terms: is a cellular anatomical structure; part of nuclear lumen
Child terms with annotated genes: histone deacetylase complex (28); nuclear pre-replicative complex (7); transcription elongation factor complex (17); nuclear body (5); DNA replication preinitiation complex (13); histone methyltransferase complex (7); nuclear DNA-directed RNA polymerase complex (51)
